larval heart development (GO:0007508)
Drosophila melanogaster, FlyEnrichr library GO Biological Process GeneRIF Predicted zscore

Set type: genes predicted for the term from their co-expression with genes already linked to it

Genes (42):
- BRWD3 (BRWD3)
- cg (combgap)
- chif (chiffon)
- chm (chameau)
- Chro (Chromator)
- CycE (Cyclin E)
- da (daughterless)
- dap (dacapo)
- dx (deltex)
- E(bx) (Enhancer of bithorax)
- east (enhanced adult sensory threshold)
- fs(1)h (female sterile (1) homeotic)
- gro (groucho)
- Gug (Grunge)
- H (Hairless)
- hang (hangover)
- hop (hopscotch)
- Ino80 (INO80 complex subunit)
- jing (jing)
- jub (Ajuba LIM protein)
- mbt (mushroom bodies tiny)
- Mi-2 (Mi-2)
- mnb (minibrain)
- Mgtor (Megator)
- nej (nejire)
- nito (spenito)
- Nup153 (Nucleoporin 153kD)
- Nup358 (Nucleoporin 358kD)
- Pcl (Polycomblike)
- PDZ-GEF (PDZ domain-containing guanine nucleotide exchange factor)
- Polr2A (RNA polymerase II subunit A)
- pzg (putzig)
- Rok (Rho kinase)
- S (Star)
- Set8 (SET domain containing 8)
- Smurf (SMAD specific E3 ubiquitin protein ligase)
- Spt6 (Spt6)
- Taf4 (TBP-associated factor 4)
- Tlk (Tousled-like kinase)
- Trl (Trithorax-like)
- woc (without children)
- zld (zelda)
